NONHSAG049637
Homo sapiens, miEAA, NPInter mature

microRNAs (35):
- hsa-miR-106a-3p
- hsa-miR-106b-3p
- hsa-miR-1271-3p
- hsa-miR-129-5p
- hsa-miR-130a-3p
- hsa-miR-147b-3p
- hsa-miR-15b-5p
- hsa-miR-16-1-3p
- hsa-miR-181b-3p
- hsa-miR-182-3p
- hsa-miR-195-3p
- hsa-miR-20b-3p
- hsa-miR-342-3p
- hsa-miR-365a-3p
- hsa-miR-365b-3p
- hsa-miR-374a-3p
- hsa-miR-374b-3p
- hsa-miR-376c-3p
- hsa-miR-377-3p
- hsa-miR-381-3p
- hsa-miR-410-3p
- hsa-miR-424-5p
- hsa-miR-4262
- hsa-miR-452-3p
- hsa-miR-4676-3p
- hsa-miR-486-3p
- hsa-miR-493-5p
- hsa-miR-497-3p
- hsa-miR-519d-3p
- hsa-miR-526b-3p
- hsa-miR-532-3p
- hsa-miR-539-3p
- hsa-miR-892c-3p
- hsa-miR-93-3p
- hsa-miR-96-5p
